Set: RPS30B
Species: Saccharomyces cerevisiae
Database: YeastEnrichr library GO Biological Process 2018
Set type: genes annotated to a Gene Ontology biological process

Genes (31):
- CLU1 (translation initiation factor 3 subunit CLU1)
- LHS1 (Hsp70 family chaperone LHS1)
- MTG2 (putative GTPase MTG2)
- PRT1 (translation initiation factor eIF3 core subunit b)
- RLP7 (Rlp7p)
- RPL18A (60S ribosomal protein eL18 RPL18A)
- RPL18B (60S ribosomal protein eL18 RPL18B)
- RPL22A (60S ribosomal protein eL22 RPL22A)
- RPL22B (60S ribosomal protein eL22 RPL22B)
- RPL34A (60S ribosomal protein eL34 RPL34A)
- RPL34B (60S ribosomal protein eL34 RPL34B)
- RPL7A (60S ribosomal protein uL30 RPL7A)
- RPL7B (60S ribosomal protein uL30 RPL7B)
- RPL8A (60S ribosomal protein eL8 RPL8A)
- RPL8B (60S ribosomal protein eL8 RPL8B)
- RPS25A (40S ribosomal protein eS25 RPS25A)
- RPS25B (40S ribosomal protein eS25 RPS25B)
- RPS26A (40S ribosomal protein eS26 RPS26A)
- RPS30A (40S ribosomal protein eS30 RPS30A)
- RPS4A (40S ribosomal protein eS4 RPS4A)
- RPS4B (40S ribosomal protein eS4 RPS4B)
- RPS6A (40S ribosomal protein eS6 RPS6A)
- RSM18 (mitochondrial 37S ribosomal protein bS18m RSM18)
- RSM19 (mitochondrial 37S ribosomal protein uS19m RSM19)
- STM1 (Stm1p)
- SUP45 (translation termination factor eRF1)
- SWS2 (mitochondrial 37S ribosomal protein uS13m SWS2)
- TAE1 (N-terminal protein methyltransferase)
- THS1 (threonine--tRNA ligase THS1)
- TMA19 (Tma19p)
- YGR201C (uncharacterized protein)
